GO term: oxoglutarate dehydrogenase (succinyl-transferring) activity
Species: Candidozyma auris
Database: Gene Ontology annotations
Description: Catalysis of the reaction: N(6)-[(R)-lipoyl]-L-lysyl-[dihydrolipoyllysine-residue succinyltransferase] + 2-oxoglutarate + H+ = N(6)-[(R)-S(8)-succinyldihydrolipoyl]-L-lysyl-[dihydrolipoyllysine-residue succinyltransferase] + CO2.
Identifier: GO:0004591
Synonyms: oxoglutarate dehydrogenase (lipoamide) activity
Parent terms: is a oxidoreductase activity, acting on the aldehyde or oxo group of donors, disulfide as acceptor
Aspect: molecular function
Evidence codes: IEA electronic annotation

Genes annotated directly (2):
- CJI97_001908: enables, IEA
- B9J08_002363: enables, IEA
